Organism: Schizosaccharomyces pombe
Source: PomBase single-locus phenotype annotations

Genes whose perturbation gives this phenotype (1):
- spx2 (SPX/EXS domain-containing protein): spx2delta (deletion, Substance quantification) PMID:37949217

Phenotype: normal total cellular phosphate (Pi) level
A cell phenotype observed in the vegetative growth phase of the life cycle in which the total amount of phosphate (Pi) in the cell is normal (i.e. indistinguishable from wild type).
Identifier: FYPO:0008267
Parent terms: is a normal cellular phosphate (Pi) level
